# split cervical atlas

Organism: Mus musculus
Source: Mouse Genome Informatics, Mammalian Phenotype annotations of single-gene genotypes

the first (topmost, C1) cervical vertebra is divided into two branches by a median cleft

Genes whose perturbation gives this phenotype (4):
- Cdk10 (cyclin dependent kinase 10): Cdk10<tm1.2Kald>/Cdk10<tm1.2Kald> PMID:28886341
- Phc2 (polyhomeotic 2): Phc2<tm1Hko>/Phc2<tm1Hko> PMID:16024804
- Rarb (retinoic acid receptor, beta): Rarb<tm1Mma>/Rarb<tm1Mma> PMID:9240560
- Rarg (retinoic acid receptor, gamma): Rarg<tm1Ipc>/Rarg<tm1Ipc> PMID:9240560

Identifier: MP:0010702
Synonyms: bifid atlas; C1 bifid
Parent terms: is a abnormal cervical atlas morphology
